Organism: Homo sapiens
Source: miEAA, NPInter precursor

microRNAs (1):
- hsa-mir-150

microRNA set: RP11-6N17.6
